# GO0019955 cytokine binding

Organism: Homo sapiens
Source: miEAA, miRWalk GO mature

microRNAs (28):
hsa-miR-146b-5p hsa-miR-128-3p hsa-miR-21-5p hsa-miR-335-5p hsa-miR-148b-3p hsa-miR-196a-5p hsa-miR-181b-5p hsa-miR-27a-3p hsa-miR-24-3p hsa-miR-181a-5p hsa-miR-181c-5p hsa-miR-192-5p hsa-miR-101-3p hsa-miR-221-3p hsa-miR-375-3p hsa-miR-26b-5p hsa-miR-1-3p hsa-miR-98-5p hsa-miR-215-5p hsa-miR-1296-5p hsa-miR-155-5p hsa-miR-222-3p hsa-miR-125b-5p hsa-miR-16-5p hsa-miR-186-5p
hsa-miR-331-3p hsa-miR-124-3p hsa-miR-10b-5p
